positive regulation of cristae formation
Sus scrofa, Gene Ontology annotations

Any process that activates or increases the frequency, rate or extent of cristae formation.

Identifier: GO:1903852
Synonyms: up regulation of cristae formation; up-regulation of cristae formation; upregulation of cristae formation
Parent terms: is a positive regulation of organelle organization; is a regulation of cristae formation
Regulates: positively regulates cristae formation
Aspect: biological process
Evidence codes: IEA electronic annotation

Genes annotated directly (3):
- ADCK1 (aarF domain containing kinase 1): involved in, IEA
- MICU1 (mitochondrial calcium uptake 1): involved in, IEA
- PINK1 (PTEN induced kinase 1): involved in, IEA
